microRNA set: mmu00511 Other glycan degradation
Species: Mus musculus
Database: miEAA, miRWalk Pathways mature

microRNAs (2):
- mmu-miR-26a-5p
- mmu-miR-7b-5p
